Gene list: XYLT2
Species: Homo sapiens
Database: Enrichr library BioPlex 2017
Set type: proteins that physically interact with the named protein or belong to its complex
Resource: http://bioplex.hms.harvard.edu/

Genes (12):
- B4GALT3 (beta-1,4-galactosyltransferase 3)
- CAMK1D (calcium/calmodulin dependent protein kinase ID)
- CLEC2D (C-type lectin domain family 2 member D)
- GPC1 (glypican 1)
- IDS (iduronate 2-sulfatase)
- LPAR1 (lysophosphatidic acid receptor 1)
- LYPD4 (LY6/PLAUR domain containing 4)
- POMK (protein O-mannose kinase)
- RETREG3 (reticulophagy regulator family member 3)
- SCGB2A2 (secretoglobin family 2A member 2)
- TAFAZZIN (tafazzin, phospholipid-lysophospholipid transacylase)
- UST (uronyl 2-sulfotransferase)
